microRNA set: cellular response to lithium ion (GO:0071285)
Species: Homo sapiens
Database: miEAA, GO Annotations indirect mature

microRNAs (183):
hsa-let-7a-3p, hsa-let-7b-3p, hsa-let-7b-5p, hsa-let-7f-1-3p, hsa-let-7f-2-3p, hsa-miR-1185-1-3p, hsa-miR-1185-2-3p, hsa-miR-1185-5p, hsa-miR-122b-5p, hsa-miR-124-3p, hsa-miR-1260b, hsa-miR-1265, hsa-miR-1267, hsa-miR-1288-5p, hsa-miR-129-5p, hsa-miR-1303, hsa-miR-1323, hsa-miR-1343-5p, hsa-miR-138-5p, hsa-miR-142-3p, hsa-miR-148a-3p, hsa-miR-148a-5p, hsa-miR-148b-3p, hsa-miR-149-3p, hsa-miR-152-3p,
hsa-miR-153-3p, hsa-miR-155-5p, hsa-miR-181a-5p, hsa-miR-182-5p, hsa-miR-1827, hsa-miR-186-3p, hsa-miR-187-5p, hsa-miR-1909-5p, hsa-miR-190a-5p, hsa-miR-1910-3p, hsa-miR-192-5p, hsa-miR-193b-3p, hsa-miR-194-5p, hsa-miR-196a-5p, hsa-miR-196b-5p, hsa-miR-199a-5p, hsa-miR-200b-3p, hsa-miR-200c-3p, hsa-miR-200c-5p, hsa-miR-203a-3p, hsa-miR-203a-5p, hsa-miR-204-5p, hsa-miR-218-5p, hsa-miR-219b-5p, hsa-miR-221-3p,
hsa-miR-221-5p, hsa-miR-222-3p, hsa-miR-224-5p, hsa-miR-2355-5p, hsa-miR-23a-3p, hsa-miR-24-3p, hsa-miR-25-3p, hsa-miR-26b-5p, hsa-miR-302c-3p, hsa-miR-302f, hsa-miR-30a-3p, hsa-miR-30a-5p, hsa-miR-30c-5p, hsa-miR-30d-3p, hsa-miR-30e-3p, hsa-miR-3140-3p, hsa-miR-3147, hsa-miR-3148, hsa-miR-3150a-3p, hsa-miR-3157-3p, hsa-miR-3175, hsa-miR-323a-3p, hsa-miR-329-5p, hsa-miR-335-3p, hsa-miR-335-5p,
hsa-miR-338-3p, hsa-miR-33b-3p, hsa-miR-34a-5p, hsa-miR-34c-5p, hsa-miR-3605-5p, hsa-miR-3616-3p, hsa-miR-3658, hsa-miR-367-5p, hsa-miR-3679-5p, hsa-miR-371a-5p, hsa-miR-3912-5p, hsa-miR-421, hsa-miR-4255, hsa-miR-4276, hsa-miR-4282, hsa-miR-4287, hsa-miR-429, hsa-miR-4310, hsa-miR-4423-5p, hsa-miR-4436b-3p, hsa-miR-4463, hsa-miR-4464, hsa-miR-448, hsa-miR-449a, hsa-miR-449b-5p,
hsa-miR-452-5p, hsa-miR-455-5p, hsa-miR-4632-5p, hsa-miR-4652-3p, hsa-miR-4659a-5p, hsa-miR-4659b-5p, hsa-miR-4667-5p, hsa-miR-4672, hsa-miR-4676-3p, hsa-miR-4685-3p, hsa-miR-4700-3p, hsa-miR-4700-5p, hsa-miR-4728-5p, hsa-miR-4729, hsa-miR-4742-5p, hsa-miR-4743-3p, hsa-miR-4748, hsa-miR-4776-3p, hsa-miR-4789-5p, hsa-miR-5088-3p, hsa-miR-515-3p, hsa-miR-5191, hsa-miR-519e-3p, hsa-miR-520f-3p, hsa-miR-544a,
hsa-miR-548ac, hsa-miR-548ae-3p, hsa-miR-548ag, hsa-miR-548ah-3p, hsa-miR-548ai, hsa-miR-548aj-3p, hsa-miR-548am-3p, hsa-miR-548aq-3p, hsa-miR-548ba, hsa-miR-548bb-3p, hsa-miR-548d-3p, hsa-miR-548h-3p, hsa-miR-548j-3p, hsa-miR-548m, hsa-miR-548v, hsa-miR-548x-3p, hsa-miR-548z, hsa-miR-5581-3p, hsa-miR-5590-5p, hsa-miR-561-3p, hsa-miR-5694, hsa-miR-5696, hsa-miR-570-5p, hsa-miR-5701, hsa-miR-590-3p,
hsa-miR-634, hsa-miR-6501-5p, hsa-miR-651-3p, hsa-miR-6511a-5p, hsa-miR-6734-3p, hsa-miR-6735-5p, hsa-miR-6763-5p, hsa-miR-6768-5p, hsa-miR-6785-5p, hsa-miR-6793-3p, hsa-miR-6825-5p, hsa-miR-6866-5p, hsa-miR-6879-5p, hsa-miR-6883-5p, hsa-miR-6886-3p, hsa-miR-7151-5p, hsa-miR-7157-5p, hsa-miR-744-3p, hsa-miR-7843-5p, hsa-miR-7852-3p, hsa-miR-8060, hsa-miR-8089, hsa-miR-874-3p, hsa-miR-877-5p, hsa-miR-888-5p,
hsa-miR-892c-3p, hsa-miR-9-3p, hsa-miR-9-5p, hsa-miR-92a-3p, hsa-miR-938, hsa-miR-939-5p, hsa-miR-98-3p, hsa-miR-98-5p
